Sporosarcina globispora: curated Gene Ontology annotations
Source: UniProt-GOA
Evidence codes: EXP inferred from experiment

extracellular region (cellular component, GO:0005576)
- ctsY (Isomaltosyltransferase): located in, EXP PMID:12092816
- ctsZ (1,6-alpha-glucosyltransferase): located in, EXP PMID:12092816

1,4-alpha-glucan 6-alpha-glucosyltransferase activity (molecular function, GO:0032001)
- ctsZ: enables, EXP PMID:12400677
